Organism: Homo sapiens
Source: Alliance of Genome Resources disease annotations
Evidence codes: IAGP association of genotype and phenotype

Associated genes (1):
- CCDC50 (coiled-coil domain containing 50): implicated, IAGP PMID:17503326; IAGP

Disease: autosomal dominant nonsyndromic deafness 44
An autosomal dominant nonsyndromic deafness that is characterized postlingual onset with low to mild frequency progressive hearing loss and has material basis in mutation in the CCDC50 gene on chromosome 3q28.
Identifier: DOID:0110569
Synonyms: autosomal dominant deafness 44; AUTOSOMAL DOMINANT NONSYNDROMIC HEARING LOSS 44; CCDC50-RELATED CONDITION; DFNA44
Parent terms: is a autosomal dominant nonsyndromic deafness
